Kinase: CDK4 (cyclin dependent kinase 4)
Species: Homo sapiens
Database: KEA3, The Kinase Library library
Content: substrates predicted from peptide-array kinase motifs

Predicted substrates (717):
NFATC3 MED13 TJP3 NFATC4 E2F7 UBTF BRSK1 MAP3K11 AKAP12 MORC2 BICC1 TRA2B IWS1 NECAB2 GPRIN3 NCOR2 ANAPC1 MEX3D KCTD14 KATNB1 CIT CIZ1 SRCAP CRTC1 MSL3B
FGD4 ZNF608 JCAD GAB1 RAPGEF1 HELZ PPP4R2 SRSF2 NACAD FBXO42 PTBP3 ZDHHC8 IQCC EXPH5 PKN3 CNOT2 HJURP GON7 SMN2 SPEG CDC6 SIT1 ORC1 ANKRD17 PLEKHA6
PITPNM2 LMOD2 OIP5 HIF1A TBC1D17 KHDRBS1 BAZ1A SH2D4A THRAP3 RAB4A MSL3 PHLDB1 RSL1D1 LTN1 MICALL1 TNS3 CASKIN1 PARVB TBC1D10B SLAIN2 SIPA1L1 CWC22 PPP1CC CDC25B ADCY9
PFAS SIRT6 ZNF672 PALLD BCL9 RGPD1 ADAM17 MELK FLNB CHAF1A MRTFB UHRF1 TANC1 RGPD2 GTSE1 CTR9 RBL1 TGIF1 ARMC2 FAM110A SCAF11 HMGA1 ZNF532 SRP72 ARID3A
ANKRD54 ANK2 NCKAP5L MSL1 DPYSL3 TRIP10 PKMYT1 ATXN2 GAS2L3 LARP4 EYA3 EPC1 EIF4E2 HDLBP SOX18 ANKHD1 RAPGEF3 SNIP1 PHRF1 PHIP LMNA HTT ZC3H4 NCOA2 PAK4
WTIP XKR4 MTCL1 CIRSR AHDC1 EP400 CRYBG3 ARHGAP22 PEAK1 BCL9L SPATA2L ZSCAN5B MOV10 TACC2 BEST3 MDC1 ERBIN NFIX GAS2L1 SYNPO2L INTS3 PDZD8 PPP2R3A RPS6KB1 SLBP
SIPA1 OTUD5 MPLKIP CAMSAP2 CDR2 BACE1 FLNA RGPD6 NDEL1 SF3B1 PKN1 PROB1 CEP170B USP20 VCY TNFRSF1A RPAIN IL6ST MAP1A TPRG1L EPOP CCDC97 KDM2A ZXDC ZNF219
CRY2 CIC SIPA1L3 C2CD5 WNK1 TCF4 EFHD2 COIL SEC62 SRRM2 KAT5 GSS PRKAG2 BRME1 RANGAP1 PRP4K ANO2 ZC3H18 KCNQ3 FOXM1 IFRD1 TP53BP2 PEG10 UBE2O NFRKB
EPB41L3 PARD3 BEND5 RAVER1 TRIO ZSWIM8 BTBD7 CLASP2 PRRC2A MCC CT83 ZNF592 NAPRT ZC3HC1 TCF20 CCDC86 MAST2 APC KMT2E DROSHA TMIGD2 PLEKHM1 AKAP13 SCNM1 WIPF1
TOR4A FHIP1B TRIM47 PHF1 SYTL5 RASL11A KAT6B FRS2 NKX2-2 ZEB1 KIF23 SCN9A ACSL4 SPAG1 CHAMP1 RBM39 STMN2 TTN PCNT DYNC1LI1 TMPRSS13 INSM1 FAM178B GSE1 DLG1
ATP2B1 WDSUB1 PTPN3 CD28 ITPRID2 DICER1 PLEKHG2 ZNF777 DAG1 PPP1R13L RBMX2 SYDE2 BPTF CACTIN FOXK1 ZC3H13 SIK3 KMT2B ZFC3H1 DNM1 PDZD2 RPL18 NIPBL BTBD10 PHACTR3
UBR5 SETD1A EPS15 RIMBP2 PERM1 NUSAP1 SCNN1A ANLN MED9 POLR2B WRNIP1 C2CD4C TAF4 REV3L CEP350 MPRIP RCC1 NAV1 PALMD PYM1 AMPH RAD54L FZR1 CEP135 ZNF638
RELL1 BCL11A MEX3C MKI67 ATRX DLG5 TRIM41 NUMA1 TEPSIN CRCP ATG2B MTA2 BCL11B VPS37D CCDC9 MAGI3 PROSER3 SORBS2 PRC1 ANKRD13D BAZ2B SHROOM1 GTF2I DMWD KIAA1958
PRX ARHGAP21 ELAVL2 SRRM1 MECP2 CCDC6 MAPKBP1 SENP3 LIN54 TICRR MICALL2 CACNA1H ELAVL4 AHCTF1 NUFIP2 MYCN TPX2 CCDC61 PLEKHA4 ZDHHC5 LRATD1 E2F4 SRRT NFATC1 RBBP6
ITCH THEMIS PRR36 CASP7 RGPD4 P2RY2 EOMES MAST3 NOLC1 SH3PXD2A SETD2 IL1RAP VCY1B TPR VGLL4 DNM3 LBR VPS13B POLR3D ZKSCAN4 FAM111A PPP1R12B KIF13B ZZEF1 EVPL
WIPI2 DLG2 GTF3C2 BAG3 LSM14B SUPT5H H1-4 NRG1 ITPKB CBARP CDK11A JUND MAP2K1 UTP20 TBKBP1 DDX23 EZH2 HIVEP3 ZNF324 SACK1H ANKLE2 MICAL3 TMEM259 SAMD11 SYNPO2
EPS8L3 MZF1 PDS5B MYOM3 SSH2 DUS3L TRERF1 MCRIP1 ZFPL1 RGPD3 CREBZF ACIN1 PPP1R18 MAP1S RBM8A KMT2D MEF2C TAF3 TANC2 KIAA1671 UCKL1 ANKRD11 AJUBA ZNF837 FER1L6
SIPA1L2 FAM110D BBC3 PPP1CA PPP1R13B KMT2C ZC3H12D MIDEAS MCMBP B9D1 CAMSAP3 JPH1 SLC2A4RG TRA2A AAK1 POLE ANKRD34B KRABD3 IRS1 SORBS3 TMED8 NACA HASPIN PLEKHG5 LARP1B
UBA6 BAP1 TRIM29 RNF5 SPAG5 STRN4 AMOT ARHGEF1 WNK3 SNW1 FAM117B ADO CEP162 MAPK13 FBRS VWA5B2 MAST4 PSD2 NFAT5 GRAMD1B FBF1 PHF8 MAST1 KANSL1 PPFIA1
ZNF174 PPP1R12A PRR14 MISP3 EPS8L2 SMARCC2 ABI2 ZFP91 ZBED6 ZCCHC8 MAP7D1 CENPT INCA1 TTBK1 MMP14 SYNPO SGIP1 PPP1R9B PCM1 EVC SON HMBOX1 ZBTB48 SRSF10 SMN1
ZMYM3 RIF1 SYDE1 AXIN1 CARHSP1 PRR12 RGL3 SAC3D1 VRK3 CHD7 CCDC137 EML3 GPR162 RASAL2 CLASP1 NCOA1 CELSR3 N4BP3 CADPS AUTS2 SNRK TET3 TNS1 MIEF1 MACF1
BCLAF3 DMAP1 ZNF148 KCNAB2 PPP4R3B ATP2A3 RFC1 DOP1B TJAP1 TRIP11 SUV39H1 SYN2 SRSF1 LIN9 CDCA5 PPP1CB LARP6 FOXQ1 PLCH1 NOP9 RNPS1 LMNB2 AKIRIN1 MAP2K2 RLIM
NR2E3 ZBTB37 MTUS2 RB1 KHNYN NKX2-4 ELL USP6NL INO80C LSR EXO1 FILIP1 USP21 AKIRIN2 FRMD4A KMT2A POMT2 SETD1B ATAD2 MYC IPO4 COL14A1 BAZ2A ANKRD34A CDC42BPB
CGA USP15 TP53BP1 OPHN1 CKAP2 NEK1 NCOA5 DST ATAD2B TAOK2 MINDY1 DYNC1LI2 RNF123 INPP5E CENPF SHKBP1 PIKFYVE HPS3 MARVELD2 REXO1 ZNF646 KAT8 ARMCX2 SRGAP3 KALRN
SRSF7 CROCC ZZZ3 ZSCAN5A MYBL2 RUSC2 AJM1 PRKAA2 PHF3 PPM1H MIS18BP1 DAXX ZCCHC7 NES CDK13 SETD5 ARHGAP31 BOP1 USB1 SGPP1 RBL2 RBMXL1 SH3GL1 PHF23 AKAP11
RAB11FIP2 LRFN4 KLF11 PCF11 INPP5D ABRA CCDC88A EHHADH CDK11B FOXO1 RANBP2 LMNB1 DNM2 KIF1C CDT1 MTX1 PDZD4 RBM14 SLX4 BRF2 KIAA1217 HEPACAM SRRM3 MAP7D2 CSTPP1
RGPD5 RREB1 POLR1F BCL7C KNDC1 HIVEP1 SYNJ2 DNTTIP2 KCNB1 KIF26B CCDC8 RBM4 RPS6KB2 FAT2 ZNF414 SOS1 ERF MAT2B IRS2 FOXP1 PHF6 SPEN PAN3 MAP2 UBN2
MAP7 HR USP2 LARP1 MCM4 KANK3 EDC4 TRIOBP RGPD8 DNMT1 KCTD2 NPAT MVB12B PPP1R16A ZC3H12A WDR47 ARHGAP4 CNOT10 ALPK3 DENND4B MYOM1 TNRC18 CCDC120 RAB42 PFKFB2
DCAF1 TH ARHGAP9 NCAPG PPP1R3D ERRFI1 ZBTB16 ARHGEF40 DDX49 MZT2B PARP1 PPP1R35 BLTP1 HIVEP2 GLCCI1 DPM1 SLF2
